# mitochondrial DNA depletion syndrome 7

Organism: Drosophila melanogaster
Source: Alliance of Genome Resources disease annotations
Evidence codes: IEA electronic annotation

A mitochondrial DNA depletion syndrome that is characterized by progressive ataxia, hypotonia, hyporeflexia, athetosis and sensory impairment and has material basis in autosomal recessive homozygous or compound heterozygous mutation in the C10ORF2 gene, which encodes the twinkle and twinky proteins, on chromosome 10q24.

Associated genes (1):
- mtDNA-helicase (mitochondrial DNA helicase): implicated via orthology, IEA based on TWNK (Hsa), Twnk (Mmu)

Identifier: DOID:0080126
Synonyms: infantile onset spinocerebellar ataxia; IOSCA; mitochondrial DNA depletion syndrome 7 (hepatocerebral type); MITOCHONDRIAL HEPATOPATHY; MTDPS7; OHAHA syndrome
Parent terms: is a autosomal recessive cerebellar ataxia; is a Mitochondrial DNA Depletion Syndrome, Hepatocerebral Form, Autosomal Recessive
